Organism: Homo sapiens
Source: Harmonizome dataset HMDB Metabolites of Enzymes
Set type: metabolite
Association: protein-metabolite associations by manual literature curation
Measurement: association by literature curation

Genes (108):
AGK, AKAP13, ARAF, ARHGAP29, ARHGAP45, ARHGEF2, ARHGEF28, AWAT1, AWAT2, BRAF, CDC42BPA, CDC42BPB, CDC42BPG, CDIPT, CDS1, CDS2, CEL, CHPT1, CIT, DAGLA, DAGLB, DEF8, DGAT1, DGAT2, DGAT2L6,
DGKA, DGKB, DGKD, DGKE, DGKG, DGKH, DGKI, DGKK, DGKQ, GAL3ST1, GMIP, KSR1, KSR2, LIPC, LIPE, LIPF, LIPG, LPL, MOGAT1, MOGAT2, MOGAT3, MYO9B, PCYT1A, PGS1, PITPNM1,
PLCB1, PLCB2, PLCB3, PLCB4, PLCD1, PLCD3, PLCD4, PLCE1, PLCG1, PLCG2, PLCH1, PLCH2, PLCZ1, PLEKHM1, PLEKHM3, PLPP1, PLPP2, PLPP3, PNLIP, PNLIPRP1, PNLIPRP2, PNLIPRP3, PNPLA2, PNPLA3, PNPLA4,
PRKCA, PRKCB, PRKCD, PRKCE, PRKCG, PRKCH, PRKCI, PRKCQ, PRKCZ, PRKD1, PRKD2, PRKD3, RAF1, RAPGEF2, RASGRP1, RASGRP2, RASGRP4, RASSF1, ROCK1, ROCK2, SGMS1, SGMS2, SLC27A1, STAC3, TNS2,
TRPC3, TRPC6, TRPC7, UNC13A, UNC13B, UNC13C, VAV2, VAV3

Gene set: DG(18:4n3/0:0/20:5n3)
Link: http://www.hmdb.ca/metabolites/HMDB56374
